Cell type: Macrophages, Blood
Species: Homo sapiens
Database: singleCellBase
Subtypes: Alveolar macrophages; Mep and granulocyte-macrophage progenitors(gmp)
Papers: Elevated Calprotectin and Abnormal Myeloid Cell Subsets Discriminate Severe from Mild COVID-19 | GiniClust2:a cluster-aware, weighted ensemble clustering method for cell-type detection | Identification of enhancer of mRNA decapping 4 as a novel fusion partner of MLL in acute myeloid leukemia | Single-Cell Sequencing Reveals the Relationship between Phenotypes and Genotypes of Klinefelter Syndrome | Single-Cell Transcriptome Analysis Reveals Disease-Defining T-cell Subsets in the Tumor Microenvironment of Classic Hodgkin Lymphoma
Tissue: Blood

Markers, PMID 32810439 (4):
- APOE (apolipoprotein E)
- FBP1 (fructose-bisphosphatase 1)
- MARCO (macrophage receptor with collagenous structure)
- MSR1 (macrophage scavenger receptor 1)

Markers, PMID 29747686 (2):
CD37, CD68

Markers, PMID 30833276 (2):
- FCGR3B (Fc gamma receptor IIIb)
- CD36 (CD36 molecule (CD36 blood group))

Markers, PMID 31630146 (2):
CD14 CD68

Markers, PMID 31857391 (1):
- CD68 (CD68 molecule)

Markers, PMID 31907413 (1):
- FCGR3B (Fc gamma receptor IIIb)

Markers, PMID 31907413 (1):
FCGR3B

Markers, PMID 31968262 (1):
LYZ

Markers, PMID 31610612 (5):
CD34, CD38, CD45RA, FLT3, IL3RA

Markers, PMID 32723919 (3):
ADGRE1, ITGAM, MARCO
